Organism: Homo sapiens
Source: miEAA, GO Annotations indirect mature

microRNAs (140):
- hsa-let-7b-5p
- hsa-miR-101-3p
- hsa-miR-106a-5p
- hsa-miR-106b-5p
- hsa-miR-1224-3p
- hsa-miR-1234-3p
- hsa-miR-1247-3p
- hsa-miR-125b-5p
- hsa-miR-126-5p
- hsa-miR-1276
- hsa-miR-128-3p
- hsa-miR-129-5p
- hsa-miR-1303
- hsa-miR-1304-3p
- hsa-miR-144-3p
- hsa-miR-150-5p
- hsa-miR-17-5p
- hsa-miR-181a-5p
- hsa-miR-181b-5p
- hsa-miR-181c-5p
- hsa-miR-181d-5p
- hsa-miR-186-3p
- hsa-miR-193b-5p
- hsa-miR-19a-3p
- hsa-miR-19b-3p
- hsa-miR-208a-3p
- hsa-miR-208b-3p
- hsa-miR-20a-5p
- hsa-miR-20b-5p
- hsa-miR-216a-3p
- hsa-miR-216b-3p
- hsa-miR-216b-5p
- hsa-miR-222-3p
- hsa-miR-23a-3p
- hsa-miR-24-3p
- hsa-miR-25-5p
- hsa-miR-26b-5p
- hsa-miR-27a-3p
- hsa-miR-27b-3p
- hsa-miR-28-3p
- hsa-miR-296-3p
- hsa-miR-302a-3p
- hsa-miR-302b-3p
- hsa-miR-302c-3p
- hsa-miR-302d-3p
- hsa-miR-302e
- hsa-miR-30a-5p
- hsa-miR-30b-5p
- hsa-miR-30c-5p
- hsa-miR-30d-5p
- hsa-miR-30e-5p
- hsa-miR-3124-3p
- hsa-miR-3153
- hsa-miR-3187-3p
- hsa-miR-3194-5p
- hsa-miR-324-5p
- hsa-miR-329-3p
- hsa-miR-335-5p
- hsa-miR-342-3p
- hsa-miR-3617-5p
- hsa-miR-362-3p
- hsa-miR-3658
- hsa-miR-3680-5p
- hsa-miR-3681-3p
- hsa-miR-371a-5p
- hsa-miR-371b-5p
- hsa-miR-372-3p
- hsa-miR-372-5p
- hsa-miR-373-3p
- hsa-miR-373-5p
- hsa-miR-375-3p
- hsa-miR-377-3p
- hsa-miR-377-5p
- hsa-miR-3922-5p
- hsa-miR-421
- hsa-miR-4262
- hsa-miR-4263
- hsa-miR-4282
- hsa-miR-4426
- hsa-miR-4435
- hsa-miR-4448
- hsa-miR-455-3p
- hsa-miR-4639-3p
- hsa-miR-4647
- hsa-miR-4653-3p
- hsa-miR-4662b
- hsa-miR-4676-5p
- hsa-miR-4701-5p
- hsa-miR-4753-5p
- hsa-miR-4755-3p
- hsa-miR-4762-5p
- hsa-miR-4781-3p
- hsa-miR-4795-3p
- hsa-miR-483-5p
- hsa-miR-484
- hsa-miR-499a-5p
- hsa-miR-500b-3p
- hsa-miR-512-3p
- hsa-miR-513a-5p
- hsa-miR-513c-5p
- hsa-miR-514b-5p
- hsa-miR-519d-3p
- hsa-miR-520a-3p
- hsa-miR-520b-3p
- hsa-miR-520c-3p
- hsa-miR-520d-3p
- hsa-miR-520e-3p
- hsa-miR-520g-3p
- hsa-miR-520h
- hsa-miR-526b-3p
- hsa-miR-548s
- hsa-miR-567
- hsa-miR-570-3p
- hsa-miR-575
- hsa-miR-576-5p
- hsa-miR-588
- hsa-miR-6086
- hsa-miR-616-5p
- hsa-miR-641
- hsa-miR-6516-5p
- hsa-miR-658
- hsa-miR-6733-5p
- hsa-miR-6739-5p
- hsa-miR-6750-3p
- hsa-miR-6778-3p
- hsa-miR-6794-3p
- hsa-miR-6817-3p
- hsa-miR-6858-3p
- hsa-miR-6873-3p
- hsa-miR-6892-3p
- hsa-miR-708-3p
- hsa-miR-7107-5p
- hsa-miR-7110-3p
- hsa-miR-7844-5p
- hsa-miR-7850-5p
- hsa-miR-7856-5p
- hsa-miR-8485
- hsa-miR-9-5p
- hsa-miR-92a-3p
- hsa-miR-93-5p

microRNA set: negative regulation by host of viral genome replication (GO:0044828)
